positive regulation of calcium-dependent cell-cell adhesion (GO:0046587)
Mus musculus, miEAA, GO Annotations indirect mature

microRNAs (2):
mmu-miR-149-5p, mmu-miR-24-3p
